Organism: Homo sapiens
Source: Harmonizome dataset InterPro Predicted Protein Domain Annotations
Set type: protein domain
Association: protein-protein domain associations by sequence similarity to domain signatures
Measurement: association by computational motif search

Genes (20):
GJA1 GJA10 GJA3 GJA4 GJA5 GJA8 GJA9 GJB1 GJB2 GJB3 GJB4 GJB5 GJB6 GJB7 GJC1 GJC2 GJC3 GJD2 GJD3 GJD4

Gene list: Connexin
Link: https://www.ebi.ac.uk/interpro/entry/IPR000500
